D-Ala-D-Ala dipeptidase activity
Escherichia coli K-12, Gene Ontology annotations

Catalysis of the reaction: D-alanyl-D-alanine + H2O = 2 D-alanine.

Identifier: GO:0160237
Synonyms: D-alanyl-D-alanine dipeptidase activity
Parent terms: is a dipeptidase activity
Aspect: molecular function
Evidence codes: IEA electronic annotation

Genes annotated directly (1):
- ddpX (D-alanyl-D-alanine dipeptidase): enables, IEA
